GO term: cell projection membrane
Species: Caenorhabditis elegans
Database: Gene Ontology annotations
Description: The portion of the plasma membrane surrounding a plasma membrane bounded cell surface projection.
Identifier: GO:0031253
Parent terms: is a plasma membrane region; part of plasma membrane bounded cell projection
Child terms with annotated genes: pseudopodium membrane (4); brush border membrane (1); microvillus membrane (4); ruffle membrane (2); neuron projection membrane (21); muscle cell projection membrane (2); ciliary membrane (129)
Aspect: cellular component
Evidence codes: IBA biological aspect of ancestor; IDA direct assay

Genes annotated directly (2):
- lag-2 (Protein lag-2): is active in, IBA | located in, IDA PMID:16672375; IDA PMID:8575327
- unc-40 (Netrin receptor unc-40): located in, IDA PMID:19211675

Genes annotated directly: is active in, IBA (8):
dsl-6 dsl-1 dsl-7 Y41D4B.6 dsl-5 dsl-3 dsl-2 cpg-24

Further genes annotated to more specific terms (162):
str-253, str-228, str-124, dat-1, str-252, str-145, Y9C9A.5, str-180, str-116, str-89, str-99, str-111, gcy-18, str-214, nrfl-1, K05D4.9, str-84, str-220, str-158, str-161, str-225, Y19D10A.2, str-226, exl-1, Y45G12C.10,
str-101, str-109, str-206, str-2, arl-13, str-93, unc-7, str-246, str-173, str-112, ced-1, rab-11.2, Y45G12C.6, T06C12.11, str-134, str-205, str-211, Y19D10A.1, dct-14, str-260, str-103, str-196, mec-2, zig-8, str-3,
str-240, str-139, odr-10, str-143, mapk-15, gcy-8, str-256, str-221, K07C11.10, str-120, plc-3, str-115, srtx-1, gpa-12, str-227, str-156, str-160, mps-1, seb-3, str-166, str-102, shw-3, str-136, lgc-37, str-86,
str-149, rpi-1, str-177, T02G5.3, str-170, zig-6, str-106, str-148, str-258, str-144, str-88, str-199, str-97, efa-6, str-162, str-159, str-222, pkd-2, str-96, str-193, bbs-5, str-125, str-135, str-129, str-168,
str-123, rab-28, str-254, shw-1, str-267, sup-9, tmem-231, str-131, str-198, str-87, sol-2, str-261, str-119, glr-1, str-174, dma-1, str-90, str-175, egl-36, str-130, str-185, str-163, str-268, lgc-36, str-263,
str-121, str-181, dyf-7, spe-41, F10A3.12, str-200, str-151, str-154, str-92, str-113, str-146, str-155, sol-1, zig-10, fer-1, str-255, che-3, str-172, str-208, str-140, str-165, str-169, str-153, str-164, str-114,
str-138, dex-1, str-85, str-178, str-204, str-141, str-257, mec-4, bbs-4, str-150, str-209, str-171
